Organism: Drosophila melanogaster
Source: FlyEnrichr library GO Biological Process 2018
Set type: genes annotated to a Gene Ontology biological process

Genes (35):
- brv1 (brivido-1)
- brv2 (brivido-2)
- brv3 (brivido-3)
- Ca-alpha1D (Ca[2+]-channel protein alpha[[1]] subunit D)
- cac (cacophony)
- CG1090 (uncharacterized protein)
- CG1840 (uncharacterized protein)
- foi (fear-of-intimacy)
- fwe (flower)
- GluRIIA (Glutamate receptor IIA)
- GluRIIB (Glutamate receptor IIB)
- GluRIIC (Glutamate receptor IIC)
- GluRIID (Glutamate receptor IID)
- GluRIIE (Glutamate receptor IIE)
- iav (inactive)
- Mvl (Malvolio)
- Nckx30C (Nckx30C)
- nompC (no mechanoreceptor potential C)
- pain (painless)
- Psn (Presenilin)
- pyx (pyrexia)
- RyR (Ryanodine receptor)
- SelG (Selenoprotein G)
- spict (spichthyin)
- SPoCk (Secretory Pathway Calcium atpase)
- stj (straightjacket)
- trp (transient receptor potential)
- TrpA1 (Transient receptor potential cation channel A1)
- Trpgamma (Transient receptor potential cation channel gamma)
- trpl (transient receptor potential-like)
- Trpm (Transient receptor potential cation channel, subfamily M)
- Trpml (Transient receptor potential cation channel, mucolipin)
- wtrw (water witch)
- ZnT33D (Zinc transporter 33D)
- ZnT41F (Zinc transporter 41F)

Gene set: divalent metal ion transport (GO:0070838)
